Organism: Danio rerio
Source: Gene Ontology annotations
Aspect: biological process
Evidence codes: ISS sequence or structural similarity

Genes annotated directly (1):
- klhl3 (kelch like family member 3): involved in, ISS

GO term: renal sodium ion absorption
A renal system process in which sodium ions are taken up from the collecting ducts and proximal and distal loops of the nephron. In non-mammalian species, absorption may occur in related structures.
Identifier: GO:0070294
Synonyms: nephron sodium ion absorption; renal sodium ion reabsorption
Parent terms: is a renal sodium ion transport; is a renal absorption
